Organism: Homo sapiens
Source: miEAA, miRTarBase mature

microRNAs (36):
hsa-miR-106a-5p, hsa-miR-106b-5p, hsa-miR-1277-5p, hsa-miR-17-5p, hsa-miR-181a-5p, hsa-miR-181b-5p, hsa-miR-181c-5p, hsa-miR-181d-5p, hsa-miR-190a-3p, hsa-miR-20a-5p, hsa-miR-20b-5p, hsa-miR-22-5p, hsa-miR-3121-3p, hsa-miR-3163, hsa-miR-325, hsa-miR-3609, hsa-miR-410-3p, hsa-miR-4262, hsa-miR-4265, hsa-miR-4289, hsa-miR-4296, hsa-miR-4322, hsa-miR-4659a-3p, hsa-miR-4659b-3p, hsa-miR-4796-3p,
hsa-miR-494-3p, hsa-miR-5011-5p, hsa-miR-519d-3p, hsa-miR-526b-3p, hsa-miR-548ah-5p, hsa-miR-628-3p, hsa-miR-664a-3p, hsa-miR-6759-5p, hsa-miR-6796-5p, hsa-miR-93-5p, hsa-miR-98-5p

microRNA set: ARSJ
